Organism: Arabidopsis thaliana
Source: Plant Cistrome DAP-seq (O'Malley et al. 2016)
Assay: DAP-seq on PCR-amplified, unmethylated leaf genomic DNA
Peaks: 5038
Target rule: peak summit from 1,000 bp upstream to 200 bp downstream of the gene start

Genes with a peak near their start (1868):
sks10, AT3G06620, CHR38, AT5G14210, AT1G07200, AT4G25315, AT2G26380, GSTU22, ABCC3, THY-1, NRPB10, AT3G61310, AT5G62910, AT5G04885, AT5G57887, AT5G49015, AT2G16020, GGPS1, DPB, AT1G27700, AT5G48060, ELF3, CRN, AT4G36470, AT2G04037,
ZIP1, AT2G13665, AT3G47150, AT1G07128, BBX13, AT1G33710, MIOX5, AT4G28380, XIG, MUB1, AT2G20605, AT1G24735, ROC7, PSRP3/2, TT16, AT1G51130, TCP20, PWD, SCP2, AT4G08170, AT5G50780, TPK1, EDA21, SYP111, NDC1,
AT1G80510, AT5G56050, TRE1, AT2G23700, AT1G51340, MIF2, AT2G29995, AT2G36520, CNI1, AT5G07260, AT1G65342, AT4G26488, MIR822, AT1G78730, AT3G27340, SUVH9, AT3G01660, AT5G12190, PGSIP3, emb1997, AT1G73380, HB22, DSEL, HIR2, SAM-2,
AT2G04070, AT2G18480, AT5G66607, AT3G15690, AT2G11462, AT4G38215, AT3G50120, PAP2, CLE2, HB-2, AT3G02070, AT2G25650, ASA1, AT1G29952, ASHH1, AT5G05310, HISN6B, PP2-A10, AT5G52280, AT1G63720, AT2G30362, GATL5, AT4G33890, AT5G56990, GSTF4,
AT5G45190, AT3G45400, AT5G54930, RAD23D, AT1G78110, AT1G47370, AT4G39985, AT5G20610, TASIR-ARF, EXPA4, AT2G15730, AT4G23370, AT2G24950, AMT2, AT1G70990, SE, AT1G61350, AT2G27680, AT5G50220, AT2G17540, AT3G11773, AT3G09380, RLP19, AT2G16019, AT3G50710,
AT4G01460, NET2D, DUF6, AT5G07330, AT5G19060, AT2G34150, AT2G37420, AT2G12405, AT3G50695, AT5G01020, AT3G22850, AT2G36916, AT3G19790, HK1, AT5G40680, MES3, EHB1, AT1G76440, AT3G56085, AT2G16245, RABA4B, DEL1, AT1G68920, AT3G05250, AT2G33840,
AT1G01390, PXY, AT3G16940, AT5G55140, NAC050, XIF, AT5G17150, ENDO3, AT3G48440, AT5G47180, AT5G56790, IAGLU, AT1G51405, AT4G09462, AT5G64816, AT1G74010, pPLAIIIbeta, MSL9, AT4G00290, NPY3, UBP16, AT5G22780, AT3G13480, RLK902, CYP51G1,
GONST5, AT1G20800, AT1G28930, HL, PECT1, AT4G33900, STP4, GRP-3, AT1G28570, GLR3.6, AT3G18773, AT4G24025, XYLT, AT2G04930, AT5G07580, AT1G72960, AT3G16280, PBE1, AT4G25320, AT1G50830, AT5G22530, AT5G62820, AT1G74790, AT3G19100, UMAMIT41,
AT2G19010, AT4G01960, AT5G23460, NRP1, FRD3, AT4G19410, AT5G54980, AT1G63730, ZML1, WAVE2, AGP10, AFB4, CYP71A25, AT5G05790, CYP78A10, AT2G37900, AT4G33830, AT3G52480, AT3G60680, AT3G21390, AT5G37160, AGL41, NUDT22, FBH2, CRK1,
MIR162b, NIK3, AT5G02670, AT3G46240, AT3G52520, AT3G06090, ACT9, RXF12, AT2G35540, AT2G36410, SCE1, UBC19, NAC042, AT2G05330, BETA-VPE, AT3G48200, IQD5, AT5G42430, AT2G29250, AT2G33620, AT2G37100, UGT71B6, ALC, AT2G47790, AT5G58120,
SC3, AT3G53190, AT1G13485, AT1G26970, KAT1, AT4G14096, AT3G49990, ANX2, AT1G55270, AT1G73440, AT5G55860, ETO1, AT1G62660, AT3G45555, AT1G33170, RSZ22, PI, AT3G56580, WOX13, FBW2, AT3G16070, AT2G34186, emb1138, AT3G21770, AT4G35540,
AT3G56080, EXT3, AT1G11470, AT1G26930, AT4G21870, AT5G10040, AT4G31360, AT2G40081, AT4G25330, AT1G17340, NAC073, AT1G10120, SEX1, WRKY17, AT1G49470, AT2G40480, SLK1, AT1G19320, AT5G23380, AT3G62010, EIF4A-2, AT4G26790, AT3G28540, AT1G10780, AT5G09345,
AT3G50570, AT3G60510, AT4G36970, AT4G21880, AT1G26790, AT1G71870, AT1G67050, AT3G01750, AT3G21600, AT5G20810, BGLU3, EMB2794, AT5G40530, AT4G18970, CPK5, PYL13, AT1G54385, AT3G47210, HAC5, AT5G56820, AKINBETA1, DTX35, AT5G08750, FAS2, AT5G67120,
MIR848, AT2G28310, BBX12, AT3G01310, MP, AT4G19180, AT3G61610, AT1G11240, XXT4, AT1G26180, CWINV2, AT1G29950, MEKK3, AT2G07687, AT5G15950, AT2G30320, AT1G36070, AT3G61670, ARO1, XIP1, PEN3, AT2G18240, AtNug2, AT4G26130, CSTF77,
AT1G48960, ARL2, AT4G33565, AT1G30600, AT2G01913, AT3G04600, AT5G01130, AT5G15790, MRL7, CST, GSL1, AT2G25480, AT5G48657, KAC2, AT1G08315, AT5G40620, AT1G20810, AT4G14250, AT4G36140, AT2G44120, AT2G01275, AT1G33340, AT1G72180, AT5G50290, MSI1,
AT3G50350, ERH3, VHA-A3, AT1G34560, XTH11, AT5G44910, PRA1.G2, AT1G48210, IAA9, AT3G33528, AT1G06900, AT1G80220, AT3G45230, AT1G50603, AT1G33050, NP1, AT1G30016, RUL1, AT3G27860, AT5G54148, AT5G57710, AT5G17270, MIR781a, PPX2, AT3G24700,
AT4G32140, AT2G32240, AT3G49142, AT5G16470, MIR867, IAA2, ZIGA4, AT2G32190, FKBP13, AT1G68430, AT4G17765, AT1G28940, AT5G08350, AT3G42780, BRL2, AT1G78882, AT1G01830, AT5G55530, AT3G29255, AT4G16610, AT2G30460, ABCB28, AT2G04034, AT1G56418, AT1G09980,
AT5G54950, HO2, AT4G03010, AT1G67000, AT1G47271, AT2G30940, MYB9, AT5G22210, AT3G61898, RUXF, AT4G04670, AT4G31030, AT3G58630, AT5G41620, SPC98, AT1G71110, GORK, AT4G17150, AT1G53980, AT3G07260, AT2G04900, AT5G53740, AT3G45850, AT5G17850, EXL7,
AT4G19400, MIR160c, AT2G18070, SUS6, AT3G16060, AT2G28810, AT5G04710, PPa2, FRA8, AT2G42080, AT1G55525, AT4G33700, ATHM3, AT4G19430, AT1G64920, TMN6, LEP, AT2G18180, AT4G39830, HEMA3, AT4G40045, AT2G25070, AT2G18530, MIR395b, SPDS1,
AT4G20760, NF-YA3, AT1G14040, AT4G31248, AT2G33400, AT1G11940, PBL1, AT1G19010, GALS1, MT2B, CLE16, AT4G16850, NFU5, AT5G11130, ABCE1, SVL3, MIR158a, AT5G05530, AT3G25590, AT1G64050, MIR160b, AIL7, AT5G17840, AT3G07150, BEE2,
SYP43, GATA12, bZIP52, AT4G37280, TOM22-V, AT2G16230, PDE345, AT4G16024, AT1G77520, CCP2, AT4G34540, AT3G44280, AT1G60783, AT3G21140, AT5G37960, AT3G60520, AT1G28580, AT5G53020, AT5G15845, MCA1, AT1G13010, AT3G08570, MKP1, AT3G27330, TK1b,
CSN5A, AT5G39670, AT4G23870, AT4G26950, ATAUX2-11, MCM5, AT3G53065, emb1703, AT3G16880, AT3G41979, AT3G17270, AT4G36840, AT1G58410, AT5G37140, UBC6, ARFB1A, RLP21, VPS35C, AT4G38250, AAE12, AT1G76120, AT5G19960, SYP112, AT3G47400, AT5G58410,
AT1G11210, NET4A, AT3G54390, AT3G16970, AT5G07820, LCR33, TBL8, AT3G05470, AT1G76270, AT5G09445, AT4G00300, AT3G41761, SAC51, AT1G49420, ADF5, AT1G02150, AT4G35070, AT1G23510, CLE7, AT3G11405, NIK1, VLN4, RGF8, AT3G30247, AT3G49710,
HT1, AT1G69680, AT3G19800, MIR418, AT4G38670, AT1G69910, AT3G13690, AT4G28775, ALPHA-SNAP1, MAF4, AT2G14060, AT2G46580, NAI1, TIM44-2, NG1, COI1, AT1G53163, AT1G29490, UBQ10, AT1G72950, AT2G30050, AT3G02120, ACBP1, D27, AT4G09130,
AT4G13590, AT4G21450, AT2G34200, AT1G22980, LpxK, RHA1A, ZCF61, AT4G20095, ISU1, AT2G37435, AT5G48660, AT2G36632, AT5G05220, AT2G39950, AT1G80140, AT4G14615, AT5G19950, PHV, AT5G14150, AR192, AT3G52900, AT5G45410, PATL2, AT1G30250, GA2OX4,
AT5G10278, AT2G17880, AT4G27585, MUB6, AT2G26030, AT1G09935, AT1G55800, BAM3, AT3G28925, AT1G72700, AT2G27700, AT2G48020, WRKY39, AT2G20721, AT1G72880, AT5G20180, AT2G15830, EBS3, CRLK1, RRG, AT1G17780, AT3G05327, AT5G58784, AT5G20940, SCRL26,
AT1G09040, PHT1;2, DAG1, AT4G22165, AT1G19600, AT2G05270, AT1G01073, CKX6, AT2G27402, WRKY31, AT3G27027, SPPL4, AT4G14746, AT1G76800, AT1G11362, AT1G77550, ATM, AT1G06690, AT4G23040, AT4G28770, AT3G56250, AT4G27560, MLH1, IDH2, BRL1,
AT1G33790, AT3G47160, AT4G33040, AT2G38830, AT4G04200, ADR1-L2, AT5G10460, AT1G06440, AT3G03305, GUT15, AT1G27200, AT3G05570, ENT6, AT4G05497, AT4G01020, AT2G29810, AT3G58320, GRI, SARK, AT1G61600, AT3G57400, GLIP3, MEE13, ZIF1, KAB1,
LACS3, AT2G28480, AT3G49055, AT2G44000, AT3G13525, AT2G32280, AT3G13061, AT1G71695, AT5G60530, AT1G55170, AT1G02470, EMB3147, UBC16, AT5G08480, ACA10, TRM11, CLE41, AT1G28190, KNAT4, AT1G01320, PDF2.1, AT4G03565, AT1G69990, MEE65, AT2G01210,
AT1G03620, AT5G33330, AT1G20380, AT3G44800, AT4G13960, AT1G78250, AT3G15180, AT3G27555, SPPL5, TOC132, GMI1, MYB26, AT2G37910, AT1G76250, AT2G42955, G2484-1, OFP7, AT5G56369, CHX18, TMT2, AT5G11370, DWA2, RHA2B, MIR416, AT5G36925,
AT3G63050, AT3G21080, SEOR1, AT1G80500, RAC10, TOPP6, AT5G35753, TTR1, AT2G39400, GIP2, AT2G19420, AT3G61790, AT5G64342, AT3G04960, UBC30, AT5G49334, LCR48, AT3G51620, SIG4, PSK4, AT3G14260, AT4G38050, AT5G04310, AT2G27090, bZIP,
MED10A, AT1G70470, AT3G10750, AT2G30350, YSL3, AT2G23360, AT1G79170, AT2G40400, MEK1, AT2G40990, NRPB6A, AT1G27170, SDG29, AT3G61900, IQD28, KT1, SOG1, CCB1, GSTT2, RLP51, UBC29, AT4G12405, ICK1, BPC2, AT4G31265,
AT5G07790, AT2G43445, PIP1;5, PUM5, ARR15, KAN2, WRKY25, AT3G23420, AT3G11760, AT1G04660, AT2G44670, MYB61, AT3G25240, AT2G19850, NTT1, AT1G53030, NAC004, NAXT1, AT1G63960, AT3G15350, AT2G22345, AT5G05300, IDD14, AT2G02520, OFP17,
AT4G12890, AT1G19930, AT4G37660, AT3G09085, AT2G36355, AT4G11810, AT2G46494, AT1G22970, AT3G02770, AT4G14226, AT4G35360, AT1G63520, CLE44, AT5G65760, AT3G55720, sks13, AT5G45500, AT1G24130, AT3G15420, CIPK8, GPK1, ZPR1, AT5G21910, XBCP3, AT5G50915,
AT3G50190, AT1G27565, AT4G37860, AT1G04555, CLL2, AT1G44542, AT1G76590, AT1G70985, AT1G15860, GATA3, AT5G12970, EMB2756, MEKK1, AT3G50620, AT4G39380, DML1, LOG5, CYP88A3, sks11, ACBP3, AT2G31218, AT3G28715, AT4G30350, AT1G27710, AT3G53390,
AT1G76110, AT1G29951, BLT, DRNL, AT2G04675, AT5G64343, SK41, TIR1, EFE, AT1G64260, AT3G07690, AT5G23850, AT4G25170, AT4G34220, AT5G64341, AT2G06020, AT3G25233, YSL5, AT1G78865, AT3G29633, AT5G55100, AT2G16240, IDD11, AT4G35200, AT5G37474,
AT3G59320, AT2G04050, AT2G27505, AT4G32330, AT3G57965, LARP1a, AT2G41550, AT2G32788, AT1G26540, AT4G22170, AT3G13630, AT1G09250, AT2G33509, AT5G25770, AT3G04590, AT5G45540, AT1G70630, AT3G53070, AT5G02760, AT3G14860, UBC35, SPL4, AT1G72210, AT2G41640, XTH10,
AT2G25312, MGL, SUC5, AT1G55210, APC8, AT4G19740, AT2G25220, AMSH2, AT2G20740, AT4G31250, TPR10, AT1G56080, AT5G10990, AT1G50570, AT3G45430, AT2G27140, PIF3, GLR2.7, NdhL, LNG1, HDA14, MIR319a, GATA16, AT2G22200, DTX1,
AT1G21140, IRT3, AT4G35370, EEL, AT2G40120, AT5G18950, AT5G67170, CYCP4;1, AT3G46190, AT3G61950, AT4G31240, AT5G12470, GLR2.9, FUR1, AT1G48390, AT3G27550, AT4G26675, AT1G13480, mSFC1, AT2G19440, ACA1, AT1G76954, AT1G71680, FRS12, EXO84B,
ECT2, AT5G13880, MIR169c, AT1G09320, BAG6, AT1G54460, AT5G42895, YSL2, AT5G49350, ANX1, PUM13, CLE9, AT3G21610, AT1G55200, AT4G39240, AT3G66652, SERK1, AT4G10740, HVA22C, AT2G26511, CPL5, AT4G35210, AT2G43795, AT3G43900, D6PKL2,
AT4G26060, AT1G48170, AT2G20722, RR18, AT3G13062, AT4G17650, AT5G10890, TBL1, RLP7, ASY3, VPS34, AT1G07680, AT3G54680, CCMH, AT1G61730, AT1G59550, AT5G63930, CZF1, AT1G07476, AT1G52700, AT3G58310, SHA, CUL3B, AT4G17810, AT4G19200,
HSFA6B, PEI1, AT1G50820, AT1G15430, WAK4, AT2G30090, TPS13, MT2A, AT1G02380, AT5G10020, AT4G37900, AT4G30250, HTA11, AT5G58787, CNGC15, MIR399a, MINE1, AT5G01170, GUS1, NCBP, WOX4, AT2G32487, AT5G20740, AT4G14380, EGY1,
AT4G13990, AT3G17940, SKIP5, AT2G20723, ZEU1, AT2G01990, BUBR1, AT2G27500, XGD1, UBQ3, FTSZ2-1, AT3G02290, ENODL8, AT2G21080, LBD42, AT3G24420, AT1G62880, PKR2, AT1G64700, DRH1, RALF23, ATTPS6, AT1G47780, GASA3, AT1G31485,
AT3G07250, AP3, AT1G61240, AT3G50380, AT4G07786, SEU, ILR1, AT1G69252, AP2, GRP16, SYP125, AT3G50780, AT4G01455, RTFL2, AT4G28780, WAV2, AT4G32700, AT5G16460, AT5G40540, AT5G06670, G3Pp2, AT1G63510, CYCD3;2, AT4G19590, AT1G08670,
AT1G55950, AT5G26090, AT3G04545, APRL6, ARAC5, CYCA1;2, CNGC14, AT3G21710, cdc2cAt, CIB1, AT5G46850, MMH-1, AT1G16670, AT1G78880, AT3G17060, AT3G12915, AT2G34890, AT3G05050, AT2G27830, DRP4C, AT5G25360, AT2G16530, ITN1, AT1G62310, ATL5,
AT2G18860, AT4G15420, UBQ12, SR, TBP1, MLO12, AT2G20060, AT1G20530, AT4G16000, AT5G49700, TRM27, OXS2, AT4G23380, AT3G14172, AT2G34080, SON1, CSLD2, DGL, DBP1, bZIP16, WNK2, AT1G72860, AT5G55340, bZIP70, GA2OX8,
AT2G01680, AT5G23830, TAS1A, AT5G61330, AT3G59695, RIP4, CLE17, RIP1, AT3G60320, AT5G11470, DDI1, AT2G22955, CPK25, RLP32, CO, AT5G17440, MES18, PAL3, AT5G46874, AT4G04972, AT5G14370, AT3G13910, HBP1, LOX3, AT4G31895,
AT1G77400, AT2G43160, AT3G07010, AT1G33950, ATPMEPCRD, AT1G50575, AT3G30345, SPL5, UGP1, MYB2, TRM28, AT3G54550, AT1G51355, ZAT, AT2G40520, NHL25, NAC096, AT3G17740, AT2G21810, GAE4, WRKY8, AT3G13700, AT1G53440, AT5G41970, AT2G45340,
AT3G51330, AT1G48953, AT5G38650, AT4G15670, AT3G06150, AT3G25130, AT5G47430, AT1G14518, AT4G02030, AT1G72580, AT3G57720, AT4G26390, AT1G46840, AT1G11970, AT1G07650, AT1G50470, AT4G04730, AT5G13210, CLE45, AT4G31100, GTL1, NRAMP1, AT3G62590, AT1G54217, AT1G21500,
RRP41L, AT2G17760, AtHB23, AT2G47960, SCL3, AT3G47380, ECT5, AT1G48750, AT1G03040, AT2G03250, AT5G51570, ORP4C, AT2G17810, AT2G22201, SCR, AT5G66370, RIC7, AT1G79160, SPS3F, AT2G28410, CAD6, AT2G45590, AT2G23440, ARF4, AT5G62890,
AT3G05725, AT4G09160, AT2G15270, AT3G54740, HLS1, AT2G17442, AT5G43790, AT3G59350, AT1G63855, J3, AT1G77040, AT5G56220, BCA3, AT4G20450, LCR69, AT3G12760, AT3G44171, WRKY47, DIR5, AT1G06710, HLECRK, AT5G14160, AT1G05675, AT4G29450, AT2G48100,
AT2G36500, MYB111, AT5G02680, POR C, AT5G11360, SHB, PIN3, AT1G70130, PGK1, AT2G28315, VPS28-2, AMY2, AT3G44780, AT3G17750, FLS2, AT5G25050, AT2G15320, AT1G03050, NAP1;2, IDD2, IQD14, AT4G29920, PHYE, RPS2, AT5G13760,
AT5G61890, AT2G35170, AT1G20550, AT3G48060, AT1G10790, AT2G17305, AT1G19160, AT5G53730, MEE9, AT4G00130, AT3G06750, AT2G27520, EIL1, AT1G21740, AT1G21835, CLE8, AT2G20100, AT5G59450, AT3G22968, AT1G14330, AT4G19160, AT1G44608, AT4G03635, AT4G25980, AT2G39850,
EDA14, AT1G24650, AT1G15850, AT3G15750, AT3G11930, AT1G52820, AGO3, AT3G07500, AT3G22022, AT1G03370, AT3G46690, AT5G65660, AT4G08039, OFP2, AT1G02260, AT5G43190, AT3G48540, AT1G16500, AT1G11960, AT1G73066, AT5G48750, KCS18, AT2G18590, AT2G14160, IQD13,
AT2G23520, SUVH2, AT4G30020, RSH2, AT3G07710, AT3G07720, AT3G17490, APS2, AT3G51720, PRA1.F4, AT5G43680, DAR7, AT5G04550, AT3G56760, EMB2217, MPK16, AT5G41690, FKD1, AT4G23050, AT3G20380, AT2G02880, PIN6, AT2G44800, AT2G46230, AGL18,
ABCB11, ERG28, TIP5;1, EMB3011, AT5G38760, SNC4, TRM24, XCP2, AT5G39380, PAC1, AT5G39480, NPU, AT5G45320, AT5G43755, AT4G32340, ELIP1, AT1G22600, AT3G42850, AT4G22285, EXL5, MAP70-2, AT5G24460, AT4G14090, AT2G34190, AT3G49150,
AT1G55440, AT2G20320, AT4G00305, CHX24, AT5G62576, AT3G26750, AT4G19970, GH9B8, TGA9, SIM, AT1G77560, CAM8, AT5G05985, AT1G80831, AT1G09460, AT3G62790, AT1G79020, AT1G69790, MAPKKK6, AT5G11990, AT1G48315, IAA18, NDPK2, GT13, G6PD1,
PWP2, AT2G26860, AT2G44360, AT5G58110, AT2G33170, AT5G56060, MIR398a, AT2G39710, PERK1, ATGP4, AT1G62045, AT1G13570, AT5G07310, AT5G15948, NAC077, AT5G62620, AT5G20600, FUS12, AT1G35516, PHOT1, AT4G39700, AT1G69170, TIM17-2, AT3G01325, SCAB1,
AT1G48200, AT4G09880, RLP38, TPS7, AT3G52260, AT3G16230, Pnsl5, AT5G01030, AT1G76580, AT5G25960, AT4G37100, AT5G28690, PLR1, AT2G22520, AT5G42360, AT2G40233, NP3, AT2G38800, IMPA-7, AT1G68070, AT3G17950, CH1, AT1G03720, AtS40-3, AT1G27900,
RIP2, AT2G29040, AT1G70944, AT5G25280, AT2G30550, AT2G03610, AT1G53035, AT2G30650, CHX21, AT5G03310, AT4G15460, AT1G31319, AT4G00880, AT5G59360, IDD1, AT1G67720, AT1G11120, EMB2279, AT1G13000, SGP1, AT5G04267, BGLU40, AT2G27710, AT4G27480, AT5G39410,
TAP38, PUB13, AT1G55840, PLT2, ABCG9, AT3G59340, AT3G26760, BRC1, SCPL27, EBF1, AT1G56085, AT5G53144, AT1G57710, IQD12, UPL5, AT5G43960, AT5G41920, AT1G76994, AT3G02760, RGLG2, MYB50, AT1G01980, AT1G09575, MIR395a, CRLK2,
AT2G43440, AT5G11500, scpl20, AT4G20040, AT1G64150, GPX4, AT5G56440, AT4G27590, SDN2, AT4G28300, AT3G13650, AT1G69900, AT2G20725, POLGAMMA2, AT3G58290, AT1G05910, AT1G71690, ATMPK13, AT4G21910, AT4G11170, AT1G33680, CVP2, LAG13, AT4G24231, AT1G65570,
AT1G01840, AT4G08176, EIN4, AT4G09640, MIR166b, HIT3, GH9C3, AT5G57730, NTL, AT5G40640, SHN1, AT1G51890, CLPR1, CDS4, AT3G60450, AT3G56730, AT1G76450, AT4G09090, AT1G70581, AT2G24755, AT4G12840, AT2G39390, AT2G18780, iqd32, AT3G51500,
AT3G33530, CIPK1, TGA3, HCF106, ABCC12, KUP6, AT3G04700, AT1G65810, AT1G69290, AT5G08520, AT1G06210, AT2G18770, AT2G42300, IDN2, AT1G15450, MIR776, AT3G54780, DD11, FLA12, AT2G16200, AT1G07473, AT4G23390, AT3G57710, UFO, DGK3,
AMI1, AT5G18980, ENODL19, EPS1, KUP9, AT5G12280, AT1G76190, DEL2, bZIP7, AT3G12840, ABCC4, MUTE, AT1G50580, RAD9, AT2G38600, AT3G01810, RBL15, AT5G25970, ABCG24, NCLPP7, AT4G38825, AT3G50020, AT2G32210, AT4G39820, AT2G36570,
SOL1, AT3G11390, RPT5B, SDR1, AT3G43490, AT5G51920, STP6, AT3G45390, AT4G10750, PSK1, AT3G44070, AT3G25030, NAC044, PTAC18, AT2G23142, AT1G69818, SUA, LBD4, AT5G13770, AT3G47800, AT4G29110, U60.1F, AT2G23890, AT5G52430, AT2G16750,
GEX1, AT1G07220, RPT2, AT5G23430, MDAR4, AT3G03770, BG_PPAP, AT3G57250, NPR3, iqd15, ABCG23, AT2G03810, AT4G37690, AT1G06840, AT4G00872, SERK2, AT2G23680, AT2G41330, AT2G01023, AT5G18260, RAB7A, AAC1, AT2G31390, AT3G20390, GSTU20,
AT1G79480, APL2, PR-1-LIKE, AT1G28080, ABCG22, CYP71B12, EC1.4, AT1G78530, LEW1, AT2G32295, AT1G16310, AT1G16680, CYP78A8, AT3G15430, AT1G69572, CRF1, CDPK6, PIP1C, SERK5, SETH6, AT1G26450, AT1G15420, CDPK9, WOX7, MIR166e,
MAP65-7, AT1G78890, ATMYC1, PUB22, AT2G13900, LBD22, AT2G16365, AT5G05365, AT3G27150, AT3G26490, AT4G31740, HB33, GID1B, SIGA, AT1G28160, AT5G07152, AT3G59570, AT5G22090, AT2G18910, AT1G13200, AT2G01970, AT3G22970, AT1G03320, ELF4, AT5G60400,
AT1G04430, AT1G15240, AT2G40650, AT5G45720, AT1G06450, AT4G02660, Tic22-III, AT2G14270, VAMP725, AT1G31310, AT4G12850, MYB78, AT5G52270, WPP1, AT4G20160, AT1G76660, SDH8, AT5G62080, AT-HSFB2B, AT5G13130, PLIM2b, AT3G59580, AT5G01110, TMKL1, AT3G18020,
RCE1, AT5G53486, AT3G15740, CDT1, AT5G19440, GRF6, AT3G24110, LCR62, AT1G62085, AT3G22270, NodGS, SCPL15, AT1G79030, AT2G42040, MYB48, EDA16, AT1G74150, AT1G63410, AT1G49990, AT1G21326, AT4G20150, AT5G41550, AT2G45540, AT1G77460, AT1G27385,
PELPK2, AT5G07810, AT5G02330, BZS1, AT5G44440, AT1G19170, AT3G52610, SPL12, AT3G18940, SGR9, AT3G30280, NF-YA6, AT1G21327, DMS11, PLC1, AT5G14920, AT5G38170, AT5G35610, Cpn60beta2, AT2G39851, TBL42, MKK4, SHW1, ERD2, AT1G72590,
SEP2, GSL12, AT2G48090, AT1G05085, HDG1, AT5G57790, ckl5, LAC8, AT5G51270, MES11, Hop3, AT4G18570, DAR2, MYB37, KLCR2, PEPC1, GER3, AT4G27435, AT1G33760, PUX4, AT1G15757, GILT, LpxB, AT4G00560, AT3G17261,
AT1G54310, AT2G26390, LAZ1, AT2G16535, AT4G24060, AT4G24030, AT3G10760, VAP27-2, AT1G52490, DAD1, WRKY4, TIM, AT5G07360, AT3G59150, AT1G18070, GATA27, AT5G53570, UGE3, J8, AT5G23360, AT3G05700, IDD7, AT5G27220, MYB0, AT1G23690,
AT1G16630, AT1G14180, AT3G03350, AT1G74680, BBX19, SKOR, AT1G13195, AT3G03790, GLX2-1, AT5G67630, AT3G50390, BZIP9, SUT4, PUM17, PUB4, AT1G50110, AT3G03440, MST1

Regulon: OBP3 binding targets
Family: C2C2dof
Product: OBF-binding protein 3
GEO sample: GSM1925194
